# Mammary Carcinoma, Animal

Organism: Homo sapiens
Source: DisGeNET, curated associations
Class: Neoplastic Process

Associated genes (142):
- ACTB (actin beta): score 0.30; CTD; 1 papers
- ACTG1 (actin gamma 1): score 0.30; CTD; 1 papers
- ACTN4 (actinin alpha 4): score 0.30; CTD; 1 papers
- ADCY5 (adenylate cyclase 5): score 0.30; CTD; 1 papers
- ALCAM (activated leukocyte cell adhesion molecule): score 0.30; CTD; 1 papers
- ANXA1 (annexin A1): score 0.30; CTD; 3 papers
- ANXA2 (annexin A2): score 0.30; CTD; 1 papers
- ANXA4 (annexin A4): score 0.30; CTD; 1 papers
- APC (APC regulator of Wnt signaling pathway): score 0.30; CTD; 1 papers
- AQP1 (aquaporin 1 (Colton blood group)): score 0.30; CTD; 1 papers
- CCND1 (cyclin D1): score 0.30; CTD; 4 papers
- BRCA1 (BRCA1 DNA repair associated): score 0.30; CTD; 1 papers
- CAPZB (capping actin protein of muscle Z-line subunit beta): score 0.30; CTD; 1 papers
- CCNH (cyclin H): score 0.30; CTD; 1 papers
- SCARB1 (scavenger receptor class B member 1): score 0.30; CTD; 1 papers
- CDC42 (cell division cycle 42): score 0.30; CTD; 1 papers
- CDH1 (cadherin 1): score 0.30; CTD; 1 papers
- CDK4 (cyclin dependent kinase 4): score 0.30; CTD; 2 papers
- CDS1 (CDP-diacylglycerol synthase 1): score 0.30; CTD; 1 papers
- CNN3 (calponin 3): score 0.30; CTD; 1 papers
- COL5A1 (collagen type V alpha 1 chain): score 0.30; CTD; 1 papers
- COMT (catechol-O-methyltransferase): score 0.30; CTD; 1 papers
- CSN2 (casein beta): score 0.30; CTD; 2 papers
- CSN3 (casein kappa): score 0.30; CTD; 1 papers
- SLC25A10 (solute carrier family 25 member 10): score 0.30; CTD; 1 papers
- DBI (diazepam binding inhibitor, acyl-CoA binding protein): score 0.30; CTD; 1 papers
- DES (desmin): score 0.30; CTD; 1 papers
- DUSP6 (dual specificity phosphatase 6): score 0.30; CTD; 1 papers
- S1PR1 (sphingosine-1-phosphate receptor 1): score 0.30; CTD; 1 papers
- EEF1A1 (eukaryotic translation elongation factor 1 alpha 1): score 0.30; CTD; 1 papers
- EGFR (epidermal growth factor receptor): score 0.30; CTD; 1 papers
- EIF5A (eukaryotic translation initiation factor 5A): score 0.30; CTD; 1 papers
- ENO1 (enolase 1): score 0.30; CTD; 1 papers
- EPHX1 (epoxide hydrolase 1): score 0.30; CTD; 1 papers
- ERBB2 (erb-b2 receptor tyrosine kinase 2): score 0.30; CTD; 1 papers
- ESR1 (estrogen receptor 1): score 0.30; CTD; 2 papers
- ESR2 (estrogen receptor 2): score 0.30; CTD; 1 papers
- FABP4 (fatty acid binding protein 4): score 0.30; CTD; 1 papers
- ACSL1 (acyl-CoA synthetase long chain family member 1): score 0.30; CTD; 1 papers
- EFEMP1 (EGF-like fibulin extracellular matrix protein 1): score 0.30; CTD; 1 papers
- FN1 (fibronectin 1): score 0.30; CTD; 1 papers
- GATA3 (GATA binding protein 3): score 0.30; CTD; 1 papers
- GATM (glycine amidinotransferase): score 0.30; CTD; 1 papers
- GGT1 (gamma-glutamyltransferase 1): score 0.30; CTD; 1 papers
- GNAI2 (G protein subunit alpha i2): score 0.30; CTD; 1 papers
- GSS (glutathione synthetase): score 0.30; CTD; 1 papers
- HBA1 (hemoglobin subunit alpha 1): score 0.30; CTD; 1 papers
- HNRNPA1 (heterogeneous nuclear ribonucleoprotein A1): score 0.30; CTD; 1 papers
- HRAS (HRas proto-oncogene, GTPase): score 0.30; CTD; 1 papers
- ID3 (inhibitor of DNA binding 3): score 0.30; CTD; 1 papers
- ID4 (inhibitor of DNA binding 4): score 0.30; CTD; 1 papers
- IL6ST (interleukin 6 cytokine family signal transducer): score 0.30; CTD; 1 papers
- INSIG1 (insulin induced gene 1): score 0.30; CTD; 1 papers
- KNG1 (kininogen 1): score 0.30; CTD; 1 papers
- KRT5 (keratin 5): score 0.30; CTD; 1 papers
- STMN1 (stathmin 1): score 0.30; CTD; 1 papers
- LGALS7 (galectin 7): score 0.30; CTD; 1 papers
- LPL (lipoprotein lipase): score 0.30; CTD; 1 papers
- EPCAM (epithelial cell adhesion molecule): score 0.30; CTD; 1 papers
- MDH2 (malate dehydrogenase 2): score 0.30; CTD; 1 papers
- KITLG (KIT ligand): score 0.30; CTD; 1 papers
- MGP (matrix Gla protein): score 0.30; CTD; 2 papers
- MIF (macrophage migration inhibitory factor): score 0.30; CTD; 1 papers
- MT-CO1 (mitochondrially encoded cytochrome c oxidase I): score 0.30; CTD; 1 papers
- NDN (necdin, MAGE family member): score 0.30; CTD; 1 papers
- PEBP1 (phosphatidylethanolamine binding protein 1): score 0.30; CTD; 1 papers
- FURIN (furin, paired basic amino acid cleaving enzyme): score 0.30; CTD; 2 papers
- PDGFA (platelet derived growth factor subunit A): score 0.30; CTD; 2 papers
- PGAM1 (phosphoglycerate mutase 1): score 0.30; CTD; 1 papers
- PGR (progesterone receptor): score 0.30; CTD; 1 papers
- PHB1 (prohibitin 1): score 0.30; CTD; 1 papers
- PIK3R1 (phosphoinositide-3-kinase regulatory subunit 1): score 0.30; CTD; 1 papers
- PKM (pyruvate kinase M1/2): score 0.30; CTD; 1 papers
- PPARA (peroxisome proliferator activated receptor alpha): score 0.30; CTD; 1 papers
- PRL (prolactin): score 0.30; CTD; 2 papers
- PRLR (prolactin receptor): score 0.30; CTD; 2 papers
- PSMA4 (proteasome 20S subunit alpha 4): score 0.30; CTD; 1 papers
- PSME1 (proteasome activator subunit 1): score 0.30; CTD; 1 papers
- PTBP1 (polypyrimidine tract binding protein 1): score 0.30; CTD; 1 papers
- PTGER1 (prostaglandin E receptor 1): score 0.30; CTD; 1 papers
- PTN (pleiotrophin): score 0.30; CTD; 1 papers
- RAN (RAN, member RAS oncogene family): score 0.30; CTD; 2 papers
- RASA1 (RAS p21 protein activator 1): score 0.30; CTD; 1 papers
- RASGRF2 (Ras protein specific guanine nucleotide releasing factor 2): score 0.30; CTD; 1 papers
- RB1 (RB transcriptional corepressor 1): score 0.30; CTD; 1 papers
- RBP1 (retinol binding protein 1): score 0.30; CTD; 1 papers
- RBP4 (retinol binding protein 4): score 0.30; CTD; 1 papers
- RCN1 (reticulocalbin 1): score 0.30; CTD; 1 papers
- RPL3 (ribosomal protein L3): score 0.30; CTD; 1 papers
- RPL6 (ribosomal protein L6): score 0.30; CTD; 1 papers
- RPS14 (ribosomal protein S14): score 0.30; CTD; 1 papers
- S100A6 (S100 calcium binding protein A6): score 0.30; CTD; 1 papers
- S100A8 (S100 calcium binding protein A8): score 0.30; CTD; 1 papers
- SCD (stearoyl-CoA desaturase): score 0.30; CTD; 2 papers
- SELENOP (selenoprotein P): score 0.30; CTD; 2 papers
- SRSF2 (serine and arginine rich splicing factor 2): score 0.30; CTD; 1 papers
- SGK1 (serum/glucocorticoid regulated kinase 1): score 0.30; CTD; 1 papers
- SLC12A2 (solute carrier family 12 member 2): score 0.30; CTD; 1 papers
- SNCG (synuclein gamma): score 0.30; CTD; 1 papers
- SNRPD3 (small nuclear ribonucleoprotein D3 polypeptide): score 0.30; CTD; 1 papers
- SOX9 (SRY-box transcription factor 9): score 0.30; CTD; 1 papers
- STAT3 (signal transducer and activator of transcription 3): score 0.30; CTD; 1 papers
- STAT5A (signal transducer and activator of transcription 5A): score 0.30; CTD; 5 papers
- PRDX2 (peroxiredoxin 2): score 0.30; CTD; 1 papers
- TF (transferrin): score 0.30; CTD; 2 papers
- TGFA (transforming growth factor alpha): score 0.30; CTD; 1 papers
- THRSP (thyroid hormone responsive): score 0.30; CTD; 1 papers
- TKT (transketolase): score 0.30; CTD; 1 papers
- TLE4 (TLE family member 4, transcriptional corepressor): score 0.30; CTD; 1 papers
- TPM3 (tropomyosin 3): score 0.30; CTD; 2 papers
- TRPS1 (transcriptional repressor GATA binding 1): score 0.30; CTD; 1 papers
- UBE2I (ubiquitin conjugating enzyme E2 I): score 0.30; CTD; 1 papers
- UCP2 (uncoupling protein 2): score 0.30; CTD; 1 papers
- EZR (ezrin): score 0.30; CTD; 1 papers
- XDH (xanthine dehydrogenase): score 0.30; CTD; 1 papers
- YWHAZ (tyrosine 3-monooxygenase/tryptophan 5-monooxygenase activation protein zeta): score 0.30; CTD; 1 papers
- CASK (calcium/calmodulin dependent serine protein kinase): score 0.30; CTD; 1 papers
- VAMP8 (vesicle associated membrane protein 8): score 0.30; CTD; 1 papers
- LIN7A (lin-7 cell polarity scaffold A): score 0.30; CTD; 1 papers
- TSC22D1 (TSC22 domain family member 1): score 0.30; CTD; 1 papers
- MPZL1 (myelin protein zero like 1): score 0.30; CTD; 1 papers
- TP53I3 (tumor protein p53 inducible protein 3): score 0.30; CTD; 1 papers
- GDA (guanine deaminase): score 0.30; CTD; 1 papers
- MRC2 (mannose receptor C-type 2): score 0.30; CTD; 1 papers
- BASP1 (brain abundant membrane attached signal protein 1): score 0.30; CTD; 1 papers
- SPINT2 (serine peptidase inhibitor, Kunitz type 2): score 0.30; CTD; 1 papers
- PLK2 (polo like kinase 2): score 0.30; CTD; 1 papers
- CORO1A (coronin 1A): score 0.30; CTD; 1 papers
- RASSF1 (Ras association domain family member 1): score 0.30; CTD; 1 papers
- PADI4 (peptidyl arginine deiminase 4): score 0.30; CTD; 1 papers
- NSMF (NMDA receptor synaptonuclear signaling and neuronal migration factor): score 0.30; CTD; 1 papers
- G0S2 (G0/G1 switch 2): score 0.30; CTD; 1 papers
- LSR (lipolysis stimulated lipoprotein receptor): score 0.30; CTD; 2 papers
- KRT71 (keratin 71): score 0.30; CTD; 1 papers
- TMEM37 (transmembrane protein 37): score 0.30; CTD; 1 papers
- TUBB2B (tubulin beta 2B class IIb): score 0.30; CTD; 1 papers
- MIR100 (microRNA 100): score 0.30; CTD; 1 papers
- MIR10A (microRNA 10a): score 0.30; CTD; 1 papers
- MIR10B (microRNA 10b): score 0.30; CTD; 1 papers
- MIR145 (microRNA 145): score 0.30; CTD; 1 papers
- MIR205 (microRNA 205): score 0.30; CTD; 1 papers
- GLYCAM1 (glycosylation dependent cell adhesion molecule 1 (pseudogene)): score 0.30; CTD; 1 papers

UMLS: C1257925
